# HOXC13 (homeobox C13)

Organism: Homo sapiens
Source: TransmiR v3, ChIP-seq

Level 2: binding at a promoter supported by high-throughput data (2):
hsa-mir-4461, hsa-mir-4485
